Gene set: Craniofacial dysplasia-osteopenia syndrome ORPHA:314555
Species: Homo sapiens
Database: Enrichr library Orphanet Augmented 2021
Set type: genes associated with a disease
Resource: http://www.orphadata.org/

Genes (101):
AJUBA, AMOTL2, ARHGAP39, B4GALT2, CASKIN2, CBX2, CCDC74B, CCND1, CCNO, CD276, CDR2L, CLBA1, CNOT12, CTXN1, CYSRT1, DLG5, DLX1, DLX2, DLX3, DNAAF3, DYNC2I2, ENAH, FAT1, FJX1, FOXC1,
FOXD1, FOXO6, FZD7, GLIS2, GNG12, GPC1, GTF2IRD1, HMGB3, HOXC10, HOXC11, HOXC13, HOXC6, HOXC8, HOXC9, IGSF3, IRX2, IRX2-DT, IRX3, IRX5, JPT2, KAZALD1, KCTD3, KIF7, LAPTM4B, LRP11,
LRP5, LRRC8E, MCIDAS, MEX3A, MEX3D, MPP3, MTSS2, NR2F2, NR2F6, NT5DC2, OSR2, PACSIN3, PAX9, PBK, PCGF2, PHKA1, PIERCE1, PLEKHH3, PPIC, PTPN21, PTPRF, PTPRU, PYCR1, RAET1G, RBFOX2,
RHBDF1, RHOV, SEMA3F, SERTAD4, SHOX2, SIX1, SIX2, SIX4, SIX5, SLC39A6, STC2, TANC1, TBC1D16, TEAD1, TEAD3, TEAD4, TENT5B, TFAP2A, TFAP2C, TLCD3A, TMEM237, TMEM54, TPBG, TRIM45, VAX2,
YAP1
